Factor: RPA1 (replication protein A1)
Species: Homo sapiens
Database: ChIP-Atlas target genes
Method: ChIP-seq peaks within 1 kb of the transcription start site, averaged over public experiments; at most 1,000 genes are listed

Genes ranked by mean peak score (231):
SIRT4, ALOXE3, LUC7L2, FMC1-LUC7L2, FMC1, TTI2, WDR74, PCDH9, BCAR3, FOXO3, DNAJB4, H2BC5, POLDIP3, CHUK, ARIH1, RAB11A, H1-2, HERPUD1, MIS12, DERL2, PARK7, DHCR24, KANK2, POLR3E, LRIF1,
BAG3, DCT, LIN9, PYGB, TMEM259, TMEM131L, HLTF, HMGB1, C12orf57, PPEF1, FBXO31, BRWD1, MYNN, TBX3, HSPA5, SLC20A1, WNK1, ARHGAP19, NDUFV3, TLE1, CASP7, JUND, TLE3, NECAB3, NUP160,
MED16, GPHRB, KNL1, SPC24, RRM2, MESD, ATP5IF1, TGIF2-RAB5IF, TGIF2, CNIH4, FOXP1, GPATCH8, H4C8, ETFB, TMEM50B, RCN2, ZXDC, RHBDD3, NDUFS7, EWSR1, PPP6R3, GNAI3, ILF2, ZNF503, POLG,
ITSN1, CRYZL1, B4GAT1, SNCA, LASP1, FOXC1, ZNF839, DIPK2A, TESK2, AKAP13, RAB3GAP1, METTL26, HDAC1, ABCF2, HMGN4, JUN, CASP3, CCDC80, CEP83, ADIPOR2, UBAP2, SACM1L, SLC3A2, SELENOM, GSTA4,
SOX9, B3GNT2, PKM, CCDC107, NFATC3, UVRAG, SIX1, LOC114841035, FKBP2, FKBP3, C9orf72, NEK1, GLS, LTA4H, PCMT1, FAF2, PIK3CB, CCDC136, MAD1L1, EIF4G2, PIGF, HOMEZ, CRIPT, UBAP2L, TEX19,
LTAP1, MTRNR2L8, MID1, GPHRA, SERF1B, SERF1A, SLC2A8, KIF5A, DPP9, UBE2A, HS3ST3B1, CDC25C, LRRC8B, POU3F2, DCUN1D5, CPEB2, GATA6, DDIT4, POLR2J3, SIPA1L1, FNBP1L, C21orf91, FAM117B, AMOT, TAB2,
JPT1, UCP2, SLC38A3, SBNO1, CDR2L, TIGAR, SMG1, ASNS, SEMA6A, C10orf143, SYNCRIP, SPIN2B, DHX34, BRPF3, METTL23, JMJD6, UCHL3, TTK, RPS28, NDUFA7, MIDEAS, COMMD6, ANP32E, WBP4, TDRKH,
ELF1, KEAP1, CDC6, NCK1, SRSF11, PIGH, KANSL2, ZFYVE21, XRCC3, TYK2, ZNF574, STAT2, RNF121, LOC100133315, ZNF250, ISL2, SLC35F5, TXNIP, CRELD1, UBL7, RSBN1L, MBD1, ERRFI1, SLC1A5, MRPL1,
RGPD2, RGPD1, NPM1, ACTN4, RPS29, ZNF18, RSF1, DGCR8, AAMDC, RBM8A, ZCCHC9, RREB1, SARNP, ORMDL2, UBB, SHOC2, CYB5B, BBIP1, ATP7B, ALG11, PITPNB, NFIA, HNRNPAB, BLM, UBXN2B,
STARD6, C18orf54, SLC71A1, KPNA4, KLF7, TBCE
